delamination (GO:0060232)
Mus musculus, miEAA, GO Annotations indirect mature

microRNAs (9):
mmu-miR-1956, mmu-miR-199a-5p, mmu-miR-344d-3p, mmu-miR-344e-3p, mmu-miR-409-3p, mmu-miR-410-3p, mmu-miR-5124a, mmu-miR-743a-3p, mmu-miR-743b-3p
